Set: SNU-61
Species: Homo sapiens
Database: Enrichr library DepMap CRISPR GeneDependency CellLines 2023
Set type: genes whose CRISPR knockout reduces the fitness of a cancer cell line
Resource: https://depmap.org/

Genes (444):
MRPS35, POM121, OST4, SIGLEC11, TOR2A, RCOR2, NDUFB1, PSENEN, WASF2, RB1CC1, FOSL1, RPL23A, ANKRD49, EIPR1, MTHFD1, MBTPS2, TRNAU1AP, BRAF, MSL1, TIMMDC1, TUBB4B, FURIN, UQCR11, JMJD6, MRPL12,
DDA1, IRS2, ZNF143, UBAP2L, RPL13A, C16orf90, CNOT2, PFDN4, RNF181, LENG1, ENTREP3, NCKAP1, NDUFB5, STXBP3, USE1, TYRO3, UBE2H, NDUFA13, DNAJA1, PRDX2, CS, GOLGA6L6, E2F6, NASP, UBE2W,
RRN3, TFAP4, PPA2, TM2D3, MRPL18, ATG9A, DRAP1, ATP5PO, APC, UQCC3, INHBE, NISCH, SLC33A1, CAD, LTAP1, KRTAP9-6, OR4D2, RRAD, TAF5L, MARCHF9, TNNT2, RBM10, SHC1, REM1, WDR86,
SOX9, SMARCA4, VPS16, EEF1A1, LCE1F, DPM2, SIRT7, RAB1A, TAF6L, RRP36, ITGB5, MALL, SLC7A5, CTNNBIP1, GLIS2, SLC25A38, CTC1, EDF1, STX4, ATG12, MCMBP, COQ5, EGFR, TNPO1, PTCD1,
PRKACA, RAB13, ELOF1, LAMTOR4, NUDT16L1, TADA2B, RPS2, NUTM2A, HTT, HMOX2, H2AC25, MMACHC, IMPDH2, INTS4, FASN, SUZ12, MAP2K5, OR6C6, PHF12, OR4D1, GTSE1, HIKESHI, GGT1, RAF1, THOC6,
POT1, TRIM61, ABI1, ADAT3, MED23, NDUFA8, ZC3H13, GATC, MTRF1L, RBM15, RNF40, SLC39A10, ABHD15, MTMR4, LRRC37A3, MEAF6, GOLGA8N, SMG1, ATG101, NFRKB, BRD2, KRTAP5-3, DPY19L2, UBE2Z, GGTLC1,
UQCRQ, NME2, TEAD4, TADA1, SLC2A1, GLRX5, SLC25A10, FCGR1A, NAF1, POLE3, BAP1, NDUFAF3, SUPT7L, CARM1, TEN1, PDCL, KRTCAP2, MYBL2, DCAF15, NDUFAF7, H2BC26, SRSF9, MZT2A, C8orf33, BRK1,
CPD, RAB7A, PDCD6IP, CD276, KLF5, COX5B, ATP5ME, ITGAV, ARMC5, CPAMD8, GOLGA6B, TMEM41B, SETDB1, FAM50A, GMNN, RNF123, CITED4, NDUFB8, FAHD2A, POLR3D, BTAF1, MAP3K2, WDR48, ATP7A, RNF139,
COA8, PIGH, RPSA, AQP7, VPS53, ATIC, EGR2, DEF8, GET1, OR1E2, RAB6A, WBP1L, CTNNB1, TCF7L2, HAPLN2, AARS2, PTMS, CKS2, HECTD1, CCDC51, VTI1B, SMIM3, WDR26, MRPL58, MAEA,
ERBB2, RPL7L1, TADA3, ARHGEF5, SETD2, GART, SREBF1, KRTAP10-9, STARD7, LRRC73, TIPRL, RABL2A, COX11, GRAP, MT2A, STN1, MRPL16, HK2, WDR36, BMPR1A, GPAT2, ATXN7L3, SRRM2, FIS1, NPM1,
PRR15, CERS2, PROCA1, PDZK1, DNAJB11, ARHGEF11, NAMPT, PAQR6, RPL15, C2orf68, WBP4, PFAS, ARMCX6, KCTD10, KAT2A, ARF1, NDUFS2, SMAD4, VCPIP1, BRAT1, RAB10, YAP1, DPPA3, RSPH9, EXT1,
SHOC2, SLC25A28, CNIH4, LUC7L2, BET1, FBXO11, UBC, AKTIP, MRPS31, FUBP1, ZNF638, HDAC8, NPB, CACYBP, RPL6, KLHL11, CCDC74B, LDB1, CIZ1, NSUN4, TRAF7, EMC4, SNRNP48, MED10, SNAP29,
HNRNPA1, UNC119, VPS52, QRSL1, PTBP1, FERMT2, VPS29, NDE1, ASCC3, WDR73, MLX, WDR70, LCE2C, SUPT20H, BBLN, PEAR1, UBR5, MEN1, RAB11A, TACC3, HSBP1, DOCK5, TMEM242, RHBDF1, CLDN6,
SOWAHC, NDUFA6, RPL36A, CTAGE9, LRRC37A2, CCDC137, MED24, USP18, MPRIP, CAMLG, UMPS, ATG13, GDF1, COA5, BLTP2, JUNB, PRPF39, NAA30, RPS10, HDGFL2, CYFIP1, SDHAF2, BICDL2, TBL1XR1, IMMT,
PYURF, CTBP2, KRTAP4-3, RPL21, KIFBP, PCNT, RFC1, IGF1R, LGALS9, ATP23, MRPS7, H2AC21, JUP, PTK2, ZNF687, C3orf38, SDHB, CCDC12, RBM5, TCERG1, MRPS18B, TRIP13, STRIP1, MRPS30, RABIF,
ATP5MC1, YTHDF2, SNRPD3, CIAO2A, PARS2, RPL35A, OR2T2, PKN2, EPOP, BIRC6, TUBG2, KMT2B, HYDIN, MRPL9, ZNF593, PCNX3, CEP131, PRAMEF20, LSM12, HNF1B, RCOR1, SUMO2, YWHAZ, PIK3R4, AXIN2,
CYC1, METTL1, SINHCAF, MYO1H, GET4, BAZ1B, MAFG, ZBTB7B, KHSRP, SLC25A51, PIK3CA, SLC35B2, ADAMTSL4, DOT1L, MED15, NCOA4, BRPF1, RNASEK, MYB, STAG2, FAM168A, RGP1, DNAJB6, IGF2BP2, MRPS26,
DHODH, SPAG5, TYW2, CRAMP1, TSC22D2, KRAS, TMSB10, SLC3A2, MED19, ZNF676, TLCD1, ATP5PF, FPGS, UBA6, OTUD5, H1-2, ZBTB7A, FAF2, SPRR1B
